GO term: regulation of fibroblast migration
Species: Homo sapiens
Database: Gene Ontology annotations
Description: Any process that modulates the rate, frequency or extent of fibroblast cell migration. Fibroblast cell migration is accomplished by extension and retraction of a pseudopodium.
Identifier: GO:0010762
Synonyms: regulation of fibroblast cell migration
Parent terms: is a regulation of cell migration
Regulates: regulates fibroblast migration
Child terms with annotated genes: positive regulation of fibroblast migration (14); negative regulation of fibroblast migration (10); regulation of hepatic stellate cell migration (2)
Aspect: biological process
Evidence codes: IEA electronic annotation; IMP mutant phenotype; ISS sequence or structural similarity

Genes annotated directly (2):
- CLN3 (CLN3 lysosomal/endosomal transmembrane protein, battenin): involved in, IMP PMID:20850431
- PRR5L (proline rich 5 like): involved in, IMP PMID:22609986; IEA

Genes annotated directly: involved in, IEA (5):
FER, MTA2, RAC1, RCC2, SDC4

Genes annotated directly: involved in, ISS; IEA (5):
APPL1, APPL2, CORO1C, GNA12, RFFL

Further genes annotated to more specific terms (23):
ACTA2, AKAP12, ARHGAP4, ARHGEF7, BAG4, CYGB, DDR2, DMTN, FGF2, HAS1, HYAL2, ITGB1, ITGB1BP1, ITGB3, MACIR, MIR145, MIR19A, MIR19B1, PAK1, PRKCE, PTK2, TGFB1, THBS1
